Organism: Homo sapiens
Source: Harmonizome dataset BioGPS Cell Line Gene Expression Profiles
Set type: cell line
Association: gene-cell line associations by differential expression of gene across cell lines
Measurement: gene expression by microarray

High expression (746):
HERC6, ZBTB6, IFI6, TLR4, IFIT1, C1QTNF1, HCP5, LIFR, XAF1, TMEM176B, ACVR2A, HCFC2, GSTM5, IFI44L, LAP3, PCDHB3, MILR1, LINC00339, BLZF1, MXRA5, RTP4, C1S, C1R, IFI44, OAS2,
DDX3Y, SFRP4, OR7E24, IL11RA, EIF5A2, MX1, GBP2, GBP1, BAG5, EIF2AK2, DBF4, BMPR1A, TBCCD1, SGCB, POT1, ARL6IP1, ARHGEF12, ARFIP1, HAUS3, IFIH1, COA1, SMAD5, DPY19L2P2, IFRD1, TMEM70,
DTWD1, NSUN3, MPPE1, CLCC1, B2M, USP12, TRIM22, HLA-G, SNX13, TRIM5, YY1AP1, CSGALNACT2, C6orf62, NPTN, SOAT1, STIL, MARCHF7, DBR1, DDX60, CD164, MAVS, TMEM165, PSPC1, PDIA3, ENAH,
CTNNB1, UFSP2, ARSJ, SAP30, DDX5, FBXO22, DSTN, GOLIM4, IL15, NDP, MMP3, MAPK10, EN1, DNAJC17, CDHR1, CHI3L1, LAMA4, ZFY, CADPS2, CFI, CHL1, CXCL11, SP140L, PSG4, LBP,
POM121L2, SELENOP, VPS13D, SSPN, PCNX1, MSANTD2, HMGN2, ERAP1, CDC37L1, DEGS1, STAT1, SCPEP1, IFIT3, TUBGCP5, IFITM1, CRNN, DSCR4, CCNE2, TMEM176A, TMA16, STAG1, KLF10, DRD4, MICA, OAS1,
MCHR1, MR1, DCAF4, RP2, TRAPPC11, CAPZA2, ETFDH, AGA, HMGB2, GLUL, RAD1, CLN5, IFI35, BACE1, RSRP1, IFIT5, SLFN12, EMC7, CHSY1, KLHL2, TPST1, PRKD1, NRP1, HLA-B, SEC24B,
NDUFC2, SEPTIN7, SOD2, PLSCR1, SNIP1, DNAJC24, SHCBP1, HLA-A, TRIM14, MX2, COXFA4, TAS2R3, ATP6AP2, SEMA3C, B3GALNT1, SOCS2, ERICH1, ARHGEF9, PHF14, CP, TDO2, TMEM100, CXCL10, GUCY1A1, TLR1,
ADIRF, SVEP1, CTSS, RSAD2, RARRES1, ZCWPW1, CMAHP, CPED1, GSAP, NLGN4X, CDO1, LY75, BBS7, EML1, CH25H, NLGN4Y, ATP6V1G2, RAB23, NOVA1, NABP1, ELANE, ZBTB24, ZNF468, ECHDC1, NAA50,
HIF1A, MNS1, URGCP, PAX6, BST2, YME1L1, TAB2, VAMP4, PCDHGA10, ZNF23, EOGT, IL6ST, EIF4G2, DNAJB14, AIMP1, KCTD3, C5orf22, CTSO, FTCD, ASCC3, ZMYM1, CHMP5, SLC4A7, SCAF8, TMEM209,
NIPSNAP2, MORF4L1, TANK, PCNP, ELOVL6, ENOPH1, HIGD1A, LAMP2, RHEB, ATF1, IL10RB, TRA2B, DPYD, KIF23, SIK3, ITGAV, UFM1, BIRC2, CDKN2C, SEC24D, SIGLEC9, CBX3, OLFML2B, LGALS9, PDGFD,
IL10RA, CXCL14, LHX2, EGF, CYTL1, PSG7, IL12A, ANGPT1, DENND2A, GUCY1B1, PCDHGA1, PLA2G5, SOX2, PCDHB13, USP18, ACTC1, PIAS2, ETV1, CACNA2D3, MLH3, RARRES2, HNRNPD, MEIS3P1, JRKL, RANBP6,
IL7, C11orf21, BDH2, SIK2, APIP, CENPC, SMARCA2, UFL1, CHCHD3, MSRB2, CPE, AGK, CLDN10, ERAP2, TXNDC15, BMP2K, SGCA, PRPF39, DIPK1A, SAMD9, NEK4, PLAAT4, CDH11, UBE2D3, RAB28,
LAMTOR3, ANAPC10, RBM48, TCF12, ARPC5, MAD2L1, ANGEL2, RNF6, ZNF770, MTERF3, LPIN1, RCAN2, REV3L, ADAM10, KRIT1, BCAP29, KAT2B, LIPF, CLEC2B, SLC17A3, EVI5, LRP1B, SEMA3A, POLR1HASP, LCE2B,
WLS, NFIB, RMI1, TRMT5, PRR34, TOR1AIP1, DPP4, UBA3, N4BP2L1, SH3BP2, TAF2, ATP8B4, PCNX4, CROT, BLTP1, LEPR, RBM7, PIPOX, THBS1, PDCD1LG2, TNFSF10, KCNJ2, AMPH, SLC16A2, PTGFR,
FOXF1, DIO2, DYNC2I1, GFAP, PSG3, MGP, PCSK1, TGFBR1, IFT56, SRPX2, FAT4, TXLNGY, RGN, KCNK2, PDE5A, APOB, A2M, HOPX, IFI27, AGPAT3, SLC25A40, IFT22, HERC4, STK17A, IL1R1,
HLA-C, GNAI1, LSM5, MRFAP1L1, RECK, N4BP1, GPALPP1, PLK4, CEACAM7, RCOR3, HNRNPA2B1, HLA-F, SLCO3A1, CHIT1, ADH5, SYNJ1, ADRA1B, ZZZ3, TMEM184C, ANXA5, ATXN1, STAM2, CASP6, RNF111, PPIC,
VWA5A, FILIP1L, ACVR1, STXBP3, TMED7, TTC28, ITM2B, FTH1P5, CCNT2, PDZRN3, CDC50A, NUP54, EID1, IFNGR1, DENND5A, MORF4L2, DNAJC6, OGFRL1, SUCO, TMEM59, ZNF268, LIN7C, TMX4, ACAP2, ZNF217,
RAB8B, ZFX, GPD2, MBD4, RIGI, SEC22B, BPGM, H2AZ1, OR7C2, GREM1, CBLL1, OASL, SMARCD3, NFASC, CNR1, NR2E1, PSG6, ACSS3, AGT, ZKSCAN7, IFIT2, GPRASP1, SPARCL1, PLSCR4, SLC46A3,
FAP, P2RY1, PAQR3, MROH7, ACSL4, BTN3A3, TCEAL1, ISG15, AASS, DIXDC1, S100PBP, NRAS, DCK, TMED5, RNF11, COL1A2, KLHL20, SERINC1, CREBZF, YIPF5, RBL1, ALAD, AGL, HNRNPH1, NCAPG2,
PRNP, ACTR3, IL33, GAS1, ZMIZ1, SIPA1L1, FLJ22184, DKK3, STX18, ARF4, CILK1, ZNF84, RND3, KYAT3, LRP12, WNT5A, USP32, PTN, KCTD12, PSMB9, PTPN12, NDUFA5, NFYB, BRIP1, DZIP1,
SCGB1D2, TMX1, NCKAP1, WSB1, PIGK, PLA2G12A, CHRM2, INSIG2, PSRC1, CREBBP, RNASE4, HSPA13, SORT1, SYNC, CDKL3, PPP1R12B, CXCL12, PRRX1, TCEAL2, TLR3, RRAD, HLA-DRB6, DCHS1, LMO3, GPNMB,
DHX58, KBTBD2, RPGRIP1L, TAPBPL, KCNAB1, ATP10D, MFF, NCSTN, ARMCX1, CDC73, SRP54, CAPN11, SRSF11, TCEAL9, ITGB1, APOBEC3G, MFSD1, HDAC9, CBR3, ZMPSTE24, PER2, LAMP1, WTAP, IFI16, TMOD3,
SELENOF, CPA3, PFKFB3, SCML2, IRF9, TUBGCP3, SEPTIN4, ADM, ZEB2, USP1, RNF146, GLT8D1, ZNF432, IBTK, SLC39A9, HEXB, SMAD6, NUP58, MT1M, AFAP1, SLC7A11, IFITM3, HNMT, PHTF2, BLTP3B,
SLC35D1, ERI2, SP3, RASA3, FUBP1, TRAPPC3, FBXL5, HCCS, SNAP23, FUBP3, TMEM47, VCPKMT, ENPP4, PHYH, CHEK1, IGFBP5, CD82, SENP2, SCAMP1, DNAJB5, UBA7, VAMP1, RGS4, KCNE4, LUM,
RGL1, MAN1C1, TNFRSF11B, SLC14A1, PLXNC1, PLXNA2, MST1L, HSD11B1, NPY, SULF1, GHR, FOS, GHRHR, FAM13B, GCLM, SP2, SHFL, APOLD1, PRPF18, CEP112, AMHR2, MBIP, PRPF3, GRAMD2B, USP9Y,
PSMC2, PHLDA2, TRAPPC13, CCDC102B, SLC24A2, DDX42, GUCY2D, MDK, PSMC3IP, ZBED5, HSDL2, ZNF184, ZNF415, DOP1A, ANXA2P1, SPTSSA, TMEM123, NEAT1, DYNLT3, SRP9, RNF141, NAMPT, PIK3R1, OAS3, RBM26,
DNAJC3, COL19A1, PANK2, ATG2B, SMC5, TUBA1A, CLCNKB, C6orf120, MAGEH1, REG1B, ZNF117, DCUN1D2, HTATIP2, MORC3, DOCK4, FBN1, TASOR, MBNL2, PCNA, NUDT6, MAP3K8, TEAD1, SLC6A5, VCAM1, PDCD6IP,
API5, GMFB, SELL, PCDHGB5, WASHC4, DENND4C, POLI, CREG1, ACTR8, EFHC1, BDKRB1, COLEC12, HAPLN1, HEPH, LDAF1, ANGPTL2, SPON2, PSG9, VAV3, COL21A1, HLA-DRA, CNN1, DNALI1, COL8A1, NLGN1,
ACTA2, MAFB, PRR5L, KIF3B, ADAMTS9, GOSR2, AP5M1, ZNF107, CASP4, COMMD8, HS2ST1, PRRG1, RBM3, GNG10, HNRNPK, SKP1, CASP3, SACM1L, MSMO1, ZNF665, HLA-E, C5orf15, MARK3, CASP7, VPS41,
ACTG2, SCG2, PPT1, CRY1, CYP3A4, EIF1AY, MCUB, LMAN1, RAB13, SLF2, USP2, QSER1, SSBP2, POLR3F, PRKAR2B, MAPK6, FZD1, ACP2, BTN1A1, LHFPL6, PRCP

Low expression (1201):
UBA52, ATF6B, ATAT1, ATP5F1D, USH1C, TIMM13, GIPC1, ARVCF, BABAM1, RXRB, ACTR1A, HSF4, MED15, MINK1, AP1B1, ZNF444, DCTN1, XKR8, B9D1, INPP5K, CLPP, COX10, MAP2K2, HIF3A, ARMC7,
SCAMP4, RANGAP1, LONP1, GCDH, WASF2, RPL10A, CORO7, PSMB6, PDGFB, VAC14, AHCY, ACIN1, C1orf174, TXNRD2, EIF4EBP1, MVK, USF2, RAD23A, MINDY1, LRCH4, BORCS6, IMMT, ZBTB22, FXR2, CTDNEP1,
NOSIP, ADRM1, PPP6R1, GSK3A, RB1, FLII, SIGIRR, PFN1, NR2F6, REX1BD, ATP5MJ, PISD, NFRKB, DOHH, TCF15, NPLOC4, DRG2, FUT5, BAG6, GMPPA, RRP7A, RPL36, LMBR1L, ECSIT, PACS2,
MIIP, RPS21, RPS10, CPNE7, C6orf47, ESRP2, KHSRP, THOP1, ZNF710, DNAJC4, IRF2BP1, KLC2, TEAD3, NCLN, PCBP1, TSR3, CUL7, DDX1, XRCC1, IBSP, POLR3D, BLOC1S1, AAAS, GGA1, MLST8,
USB1, MEF2D, SNU13, ARFRP1, POLR2I, EEF1B2, SLC25A37, NACA, CIAO3, VPS28, RGS10, PEBP1, TMEM51, SETDB1, PIAS4, HNRNPUL1, C19orf53, EXOSC4, SNRPD3, IL17RA, HSPBP1, ZNF219, RPL35, HRAS, RPS20,
PGAP3, SUPT5H, HTRA2, HGS, AEN, MED25, RANBP3, RPS28, AKR7A3, TAF6, BOP1, MBD3, EIF3A, GRINA, EIF3E, SORBS3, CCT4, THAP4, MRM1, TUBGCP2, KATNB1, SMARCC2, TRIP10, CNPY4, HABP2,
PSD4, MPI, VPS4A, MAPK7, HUWE1, TSC2, FBRS, THOC5, SSBP3, LTBR, SLC25A11, TOMM22, VARS1, AVEN, CCNO, SHMT2, RPLP0, RAB11B, ATXN2, GRB2, MAP1S, GTF3C2, USP5, FZR1, ORMDL2,
ELAVL3, NLE1, FMO4, COPE, XYLT2, PTBP1, COMT, GEMIN4, POLD1, MLXIP, SUCLG1, GABARAP, UBA1, ACTR1B, PSAT1, TRMT1, CHMP7, TAF10, NUBP2, RPL22, PGLS, B4GALT2, ARMC6, GID8, CEP104,
CACTIN, INPP5F, EGLN2, EIF2B4, DCTN2, PTGES2, FKBP8, ADGRB1, COPS7B, CD53, CHRNE, CIZ1, UBIAD1, TMEM59L, DRG1, H1-4, TRIM28, SPAG7, SEC24C, REXO4, AURKAIP1, BAK1, DAPK3, ZNF212, FOXC1,
AUP1, TMEM147, CCT7, SLIRP, ATXN10, MAP2K3, NOP53, AGPAT1, RPS15, ACAP1, NUP88, CDCA4, SFSWAP, DGKZ, NUDC, IQSEC1, POLR2A, COLGALT1, KIF1C, MRPL58, DVL2, PIGQ, RAB11FIP5, ARHGEF1, TKT,
NHP2, PDCD11, RPRD2, CACNA1I, SLC5A6, SSNA1, SMARCB1, FIBP, BRD4, TERT, NECAB2, MCRS1, MLF2, PAK4, HIGD2A, UNC45A, ADA, TOMM40, SLC1A5, CXXC1, PEX10, BCAT2, DPF1, SEZ6L2, CHPF,
RPS19, PRRC2A, UROS, MYL10, SNRPA, CAD, RPL3, DLEU1, CC2D1A, TIMM44, TBC1D9B, CARM1, MRPS18A, STK26, OCA2, SF3A1, RPL6, PPP1R11, MARK4, THYN1, URM1, CNPY3, RTL10, TRIM27, PUM2,
RPL32, CBX6, PRPF8, UNC119, MRPL35, PNMT, PSMB7, HCFC1R1, CSNK2B, KCNQ1DN, NUDT15, ADSL, IER2, TCP1, NOL9, RAB17, ZBED1, CUEDC2, NCR2, SIRT3, RNF44, FNBP1, MRPL2, CLNS1A, WDCP,
RNPEPL1, POLR2F, TTC31, RPL26, POLDIP3, ARHGAP44, ERAL1, DHX30, STK25, RPL19, NR2F2, NELFE, RNF187, BCKDHA, TUFM, GCN1, KXD1, HARS1, GSS, PABPC4, TROAP, FBL, ITGB7, EMID1, RNF10,
ARL3, NPM3, ATAD3A, WRAP53, ITPKC, ATF5, SPR, ANO10, TNS1, RPS23, LCN2, UPF1, CIC, KMT5A, KDM6B, PITPNA, ZNF282, RAMP1, CUL3, DDX54, INF2, MYL6B, FBXL2, MPST, HMX1,
THAP11, MZT2A, SMIM7, CDK16, SLC25A1, LIPE, ARID1A, GGCX, MRPS2, ATIC, ZDHHC18, ARFGAP1, EIF3L, PPM1G, YBX1, MXI1, BRD9, PREB, DIAPH1, OTUB1, THADA, TMEM214, RSPH6A, PAFAH2, SF1,
XPNPEP1, ACSF2, SNAP29, MRPS34, SCAP, CNOT7, MRM3, PA2G4, ZDHHC24, TLE5, PNKP, SUPT6H, MPHOSPH10, CNNM3, SPIDR, KLF13, ATPAF2, ALG12, FLOT2, GLDC, SHARPIN, LYRM4, PABPN1, CDC42EP1, TRMT2A,
SLC7A5, ITGB4, ALKBH4, UBL5, WIZ, SPATA2, RHBDF2, YARS1, BAX, GRWD1, CALM3, CCDC22, PMAIP1, OGFR, PIEZO2, SNRPD2, RBM42, PCBD1, TET3, MAPK14, HR, MAZ, SOCS3, SINHCAF, KCNJ8,
KDM5C, LIMS2, FGF6, RPP38, NUP93, PTPN9, FBXO7, RPS12, ECHS1, TNNT1, PPP2R2A, EDC4, RBM14, HDGF, LST1, RPL36A, PLEKHJ1, FXYD2, IFRD2, INPP5A, ZNF787, MRPL4, RALY, BICRA, FASN,
CD1A, ARL6IP4, AHSA1, GMPPB, VRK3, CSK, LTA4H, MZT2B, MC1R, PODXL, TADA3, TESC, LSM4, TLN1, ETV4, REL, FOXK2, CAMK2G, TIMM23, HACL2, DOCK6, PPP1R14B, MRPS35, DSG2, MIEF1,
CYC1, PTPA, TBCD, SGSM3, CCS, PHB2, ABCB9, HOXB5, FHOD1, PTOV1, SMARCAL1, XRCC6, MAN2B1, GFOD1, ANTKMT, A1CF, LYPLA2, INTS8, PPP2R1A, CYTH2, YTHDF2, PACSIN3, CALCOCO1, PRRC2B, SYMPK,
LMNB2, FARSA, LYPLA2P1, PPP1R10, RPS9, THOC6, DNM1L, SLC9A1, TBCB, AFTPH, ELK1, MMP24, SNRPG, CLPB, SNRNP70, NR4A1, PVR, EPN1, MCM5, KRT15, NAAA, INO80B, SYP, GRHPR, INPPL1,
CELSR3, TUSC2, SRRD, ERP29, DPH2, ASIC1, GSTO1, SIRT7, MRPL48, PRSS22, PPP2R5D, MED16, CFD, PTMS, ANAPC5, PABPC1, RPL7A, GMEB2, APRT, UQCR11, NFKB2, SLC52A2, PPAN, TIAL1, PGAP6,
KLF3, TEX261, SH3GL1, PTPRH, MTX2, LRPPRC, RGS19, RBMS2, CCNI, UBXN6, PATZ1, PPRC1, EXOSC7, RLIG1, EIF4A1, MLEC, SUV39H1, ZDHHC7, PABPC3, AKAP1, MARS1, RPS7, SELPLG, TSEN34, CWF19L1,
YJU2, TCTN3, POLR1D, FLAD1, MYO1F, CABIN1, GNAS, DNASE2, CHMP1A, CS, CD52, UBTF, GPHN, CPSF1, RNF123, DHRS2, ZXDC, CDK4, DNM2, CAPNS1, AP2A2, ZGPAT, GBF1, KPNA3, LZTR1,
MDH1, TNFSF9, PLEKHO1, MUS81, ARRB2, PLPPR2, EEIG1, GARRE1, ABHD17A, MKNK2, MTMR14, HHAT, KEAP1, OLA1, USP20, SLC6A13, LARP1, AHDC1, PRPSAP2, BTBD2, SMARCD1, SLC35E2B, SNRNP35, KLK3, NOC2L,
F12, RBM10, DESI1, SAMD4B, VAV2, CTDSP1, PPP1R8, FLRT1, NOL12, NSMF, JARID2, CPNE1, NDRG3, SMYD5, NPDC1, BMP1, MAP3K11, ARPC3, MIF, EMG1, DOK4, CCDC28A, ARHGAP4, RAP1GAP, RPS5,
DMAC2, SMG5, HDAC7, SLC5A2, DMWD, POLDIP2, TCF20, RPS6KA1, ASNS, CCT2, OTUB2, NAA60, SOX15, CCNJL, PTGIR, EXOSC5, EIF4B, ABCB6, ZNF580, RNF126P1, AGAP1, NCOR2, ATP8B2, MAP2K4, MID1IP1,
C12orf43, ARHGEF2, RITA1, POU3F1, DPH5, ABCD1, NIPSNAP1, POLG, FAM174C, SREBF2, PLEKHA2, MYRF, PRPF19, GAMT, CIAPIN1, IGHG1, NPM1, ROGDI, B4GALT7, C1QBP, LPCAT4, PCIF1, SFTPB, ARF3, ZBTB48,
NABP2, EIF4ENIF1, RUSF1, BCAN, CLCN7, ARTN, ST14, BID, NRSN2, PAFAH1B3, AKR1A1, HAUS5, AKR7A2, RCE1, SENP3, GTF2F1, HOXA5, MMP25, HTT, ESRRA, AAR2, SIRT6, HOMER1, PPP2R2D, PRR13,
CYLC1, PLSCR3, CCDC33, AURKB, PRDX3, GORASP1, HSPD1, HMBS, SCARB1, HAO2, MED22, TRNAU1AP, WNK1, PLXNB3, PAX8, SORD, GET3, LACTB2, TYRO3, NDUFA13, PIK3C2B, LAMC3, PCCB, MYO9B, TRAF4,
SLC12A4, HMOX2, ATP13A1, PYCR1, BCAP31, CD55, COMMD9, MCM3, PNPLA6, TELO2, CCDC106, RNASEH2A, ESPN, GLYR1, MAP3K10, HOXD1, PNPLA2, TBL3, PIP5K1C, POLR2E, RPL4, TNRC6B, MMS19, VPS53, RABEP2,
SKIC2, HOOK2, PPIL2, FTSJ1, EP400, SETD5, PLEKHA5, KCNAB2, MTHFD2, RBBP9, PSMC4, MEPE, COL13A1, PELP1, RPL18, MRPL34, RC3H2, PAN2, PFKL, SPTBN4, STX10, IP6K1, FDXR, TARS1, ZNF324,
MKNK1, KIZ, MYG1, PLCB3, GOT2, RGS16, MGAT1, DNAJC11, RNF25, CSNK1D, GRAMD1B, OSBP2, GPR153, CFAP69, TUBG1, ZSWIM8, GPS2, MED31, DNAJB12, RIMBP2, ST13, SYNGR2, GPAA1, PRKAR1B, NDRG1,
MVD, LIME1, IL2RG, SLC5A5, RPS3, MRPS27, NPRL3, WDR6, DHRS12, TPI1, BABAM2, KATNIP, CBFA2T2, MAIP1, EXOC3, KCTD17, CNOT3, HOXA4, AATF, UBE2L3, GPS1, ZZEF1, CAMK2B, KRT83, ERGIC3,
DMTN, ZNF136, PTGS1, POLRMT, ABCF1, YWHAE, ADD3, KAT6A, SH2D4A, UIMC1, EDF1, WBP2, THAP3, CSNK2A2, POLR1G, PNP, SBF1, UBE2S, TRIM29, GLRX3, PLA2G6, GLS2, GATAD2A, GLRX5, AMN,
RALGDS, ATG9A, TMEM161A, MRPL12, DALRD3, CERS2, NXPH4, FBXL18, FBXO40, PRUNE1, ATP5MC2, SLC11A1, BLMH, DUSP8, YIPF2, CDK5R2, NOP10, DNAJB2, PDCD5, POLR3K, KHDRBS1, IMPDH2, NGLY1, FNDC4, UNC119B,
SEC23IP, RNF167, TMEM258, KDM4B, NTHL1, TARBP2, SPOUT1, DNASE1L1, APEX2, LDAH, NPTX1, RAPGEFL1, TBKBP1, DCAF15, ATP5F1B, BAHD1, APC2, SGSM2, WDR55, TFAP4, C1QB, ANKZF1, UBE2O, DRC4, SOD1,
SLC39A4, SPAG11A, LOC729164, CDC42BPB, EIF3G, MIS18A, IQCE, CUBN, RPS6KB2, TTC27, CHN2, UBE2N, ADH6, IGHM, HECTD3, LMTK1, WNT10B, THEM6, OCEL1, MTA1, POU2F2, APTX, RAB3A, VPS37B, SUCLA2,
MUC3A, FAM120A, PTDSS1, MRPL22, SVIL, CLCA1, PBX2, ING4, NAP1L4, TCEA1, NAP1L1, ZNF154, ATP2A2, RPS4X, UNG, NADK, ST6GALNAC4, TTLL12, RPL31, HNRNPA0, MISP, LRRC20, DOK2, CSF3, CHST10,
FRMD1, ZNF688, MAML3, CAMKK2, CRYGC, N4BP3, CAPN15, GPI, SHMT1, SIPA1, FGD1, KRT81, TCOF1, PIK3IP1, CCNG1, SET, ADAM15, ZBTB7B, SPANXC, CSNK1G2, COL5A3, RPL29, TRIM15, ST3GAL5, C8A,
TAF5, PEX5, GIT1, GFOD2, NUCLEOLIN, MYBBP1A, ALK, DHX57, POLR2D, SLC5A7, NAGPA, PMM2, TAOK2, LRRC14, PLEKHB1, MAPK8IP3, BANF1, ADISSP, KAT6B, NR1H2, WDR91, EEF2, PSKH1, KRT8P12, FIG4,
LRRC47, TERF2, PPP2R5A, ZNF14, CFAP410, GARS1, APEH, PREP, EEF1G, MRGBP, FGF22, RNPEP, UTP20, TBC1D22A, TNS4, SNAPC4, DRC3, PADI1, CLPTM1, ERBB4, KIAA0586, UBE4B, DXO, PAFAH1B2, ZNF672,
METTL1, CLK3, ZNF500, SZT2, PRDM9, CBX4, ATXN2L, INTS11, MOGS, HDAC6, PIN4, ITFG2, TNK1, IGSF1, DYRK4, GDF2, HOXA6, TAF6L, GJD2, PCGF1, LTA, UBE2G2, TP53I11, DCAF7, MAP2K6,
IGF2BP2, IRF3, RPL8, LSM7, PITPNB, PRX, IHH, ZFTRAF1, STRN4, PRDM5, PFDN1, SDAD1, PRKAR2A, EMX1, INTS1, HSF1, MEA1, CPLANE2, EDEM2, IER3, RPL14, CES1, EIF2B2, ITSN1, TSSC4,
YAF2, MAD1L1, CACNA1A, DUS2, BASP1, SH3GLB2, DTX2, NUBP1, SEC22A, PEX26, BBLN, RAD54L2, SIRT5, LIG3, GFUS, BYSL, MCCC2, GYS1, COPZ1, FKBP10, HSPA12A, CPS1, CA4, EIF4E2, CASP9,
BAZ2A, PMM1, ZBTB17, FAM53B, RNPS1, RANGRF, COASY, GLOD4, SH2B2, EIPR1, ELAVL1, PRSS1, LCT, ME1, PLIN3, CPSF4, CA9, EBI3, PDLIM7, FBXL14, DYNC1H1, BCCIP, ATF4, HEATR6, WNT6,
DDT, RIOX2, MOCS1, NELFCD, TSHZ2, ACOT7, SIGMAR1, AFF3, SMARCC1, SLC25A3, MECP2, DDIT4, NDUFA7, IFT38, WDR43, PARP16, MORC2, PSMD9, CYBC1, FKBP4, CRYGD, KCTD20, RBM15B, ZNF638, GRPR,
ZNF667

Gene list: GM2313
